Trachea-basal Cell
Homo sapiens, Enrichr library Tabula Sapiens

Set type: marker genes of a cell type
Resource: https://tabula-sapiens-portal.ds.czbiohub.org/

Genes (100):
RPS4X, RPS24, RPL19, MT-CO2, FTL, RPS19, B2M, S100A6, SERPINB3, RPSA, RPS3, AQP3, RPL41, RPS28, KRT14, RPS13, KRT5, RPS15A, RPS8, KRT19, RPL35, RPL26, RPS23, RPL11, RPL23A,
S100A10, RPL21, RPL3, RPS25, KRT15, RPL8, TMSB10, ANXA1, GAPDH, ACTG1, RPLP2, RPS18, S100A11, UBA52, RPS3A, FAU, RPS2, RPL18A, RPS5, GSTP1, KRT17, MT-CO3, RACK1, RPS21, RPL30,
PRDX1, RPL28, ANXA2, RPL37, RPL6, RPS27A, RPS27, RPS15, RPL14, RPS7, S100A2, RPL29, RPL37A, TPT1, RPS26, KRT6A, RPL18, FTH1, RPS20, PTMA, MT-ND3, RPL34, RPL13A, RPS14, RPL12,
RPL39, RPL5, RPLP0, MT-ND4, RPL35A, MT-CO1, RPS6, CD9, RPL7A, NACA, RPLP1, MT-CYB, RPL36, RPS16, RPL15, MT-ATP6, RPL27A, EEF1A1, RPL9, RPS11, RPS29, RPS9, MT-ND2, RPL32, RPL10A
